MAML1-RBP-Jkappa- ICN1 complex
Sus scrofa, Gene Ontology annotations

A protein complex that consists of the intracellular domain of Notch1 (ICN1), the DNA-binding transcription factor RBP-Jkappa, and the transcriptional coactivator Mastermind-like-1 (MAML1); the complex is involved in transcriptional activation in response to Notch-mediated signaling.

Identifier: GO:0002193
Synonyms: MAML1-CSL-ICN1; MAML1-CSL-Notch1 complex; MAML1-RBP-Jkappa-Notch1 complex
Parent terms: is a protein-containing complex
Aspect: cellular component
Evidence codes: IEA electronic annotation

Genes annotated directly (2):
- MAML1 (mastermind like transcriptional coactivator 1): part of, IEA
- NOTCH1 (notch receptor 1): part of, IEA
